Organism: Homo sapiens
Source: Harmonizome dataset GWAS Catalog SNP-Phenotype Associations
Set type: phenotype
Association: gene-phenotype associations by manual GWAS curation
Measurement: genetic association by data aggregation from genome-wide association and other genetic association studies

Genes (13):
PHACTR1 SMARCA4 ZC3HC1 TCF21 PLPP3 WDR12 SMG6 MRAS LPL SH2B3 SLC22A3 CNNM2 ANKS1A

Set: Coronary artery disease
An artery disease that is characterized by plaque building up along the inner walls of the arteries of the heart resulting in a narrowing of the arteries and a reduced blood supply to the cardiac muscles. (Human Disease Ontology, DOID_3393)
Link: https://www.ebi.ac.uk/gwas/search?query=Coronary artery disease
